ATPase-coupled intramembrane lipid carrier activity
Nakaseomyces glabratus CBS 138, Gene Ontology annotations

Catalysis of the movement of lipids from one membrane leaflet to the other, driven by ATP hydrolysis. This includes flippases and floppases.

Identifier: GO:0140326
Parent terms: is a intramembrane lipid carrier activity; is a ATP-dependent activity
Aspect: molecular function
Evidence codes: IEA electronic annotation

Genes annotated directly: enables, IEA (5):
CAGL0G08085g CAGL0L00715g CAGL0G06270g CAGL0H04477g CAGL0L11814g
